Gene set: central nucleus, right
Species: Homo sapiens
Database: Harmonizome dataset Allen Brain Atlas Adult Human Brain Tissue Gene Expression Profiles
Set type: tissue
Association: gene-tissue associations by differential expression of gene across tissues
Measurement: gene expression by microarray

High expression (1641):
FGD1, SPDYE2, HTR1D, FLJ38379, SCGB1C1, GPR15LG, VPREB1, ZBTB12, PP14571, KDM4D, CLRN2, S1PR2, KRTAP9-4, BRD3OS, C1QTNF7, SSBP2, TK1, TTC16, SBNO2, GAL3ST4, OR1F2P, LYPD2, RNF44, H6PD, GAL3ST3,
NYX, ANHX, ARID1B, G6PC1, KLHL33, TCF23, SMIM22, HNF1A, SMCR8, H1-9P, CACNA1B, ALPG, SLC32A1, ATXN1L, TMEM215, EVPLL, AJAP1, HNF1A-AS1, FRG2C, RCN1, ERF, KCNK7, MOS, TREML1, H4C16,
RRP9, IL36R, ADAMTS14, HDGFL1, NEK8, SMCR5, LIM2, MIEF2, CYP4Z2P, PF4V1, B3GNT4, APLF, HCFC1, NDOR1, LOC100418883, TEAD3, PPY2P, TMEM191B, TMEM239, ACTG1P4, MMP28, LRRC56, IGFN1, ZNF432, OPRD1,
CNFN, CYP21A2, DNAH17, PSORS1C2, TMEM52, RHPN1, IL6, CCDC177, LRG1, DNAJC24, VRTN, UTS2B, SPACA1, SIRPG, LINC00324, TMEM151B, MPIG6B, ZNF362, SPDYC, KRTAP9-2, MPL, NKX1-2, SMIM1, MATN1, CSF2RB,
TTLL2, CYTH4, PRB4, AARD, NEU2, ZNF837, DLX6, FAM90A27P, TBATA, F2R, DUSP9, TFAP2C, HMX2, PPP1R3G, ZNF775, TSGA10IP, LCE3B, GLYAT, PDE4C, SHANK2-AS3, SCGB3A2, WDR5, DKK4, CC2D2B, OR5A1,
PENK, ASB16-AS1, AVPR2, SEMA4B, ACOT12, STRA6, TMEM272, ACKR5, GJD2, MYL5, SH2D3A, RPUSD1, EXOC3L2, USP41P, PLSCR3, CASKIN1, PCDH10, TEX13B, SLC26A8, DKFZP434F142, PTPDC1, IVL, TMPRSS12, DIO3, LINC02913,
TCL6, MAFG-AS1, JADE3, LINC02877, SLC35G5, SHISA7, MSLN, SHBG, ASCL5, NPM3, GKN1, LINC02875, CILP2, LTA, OR1E2, WDR97, ANKRD50, KRTAP2-4, TUT1, ZBTB7C-AS2, ADGRL3, ACTN3, TNP2, PTGIR, GJD3,
GPR155, CCIN, P2RY12, OR1E1, KAAG1, SLC2A4RG, LOC100130856, IPMK, CACNG4, PFN3, FBXL19, LRRN3, F2RL3, SIGIRR, LINC00687, ADGRG5, LOC400590, AGXT, TMPRSS15, HMX3, NCF4, SLC39A5, SLC5A2, SCN5A, CCR7,
GPR31, OR6X1, CTF1, CTBP1-DT, APOA4, PTGDR, CSNK1A1L, ULBP1, DHH, MGC2889, NUTM2F, PIK3C2A, OR8B12, RPRD2, OR2A1, OR4X2, CELA2A, SPRR2E, KRT3, HOXC11, LCE3E, ZNF74, LINC00957, ZNF805, ZNF718,
GTPBP3, ANO2, LOC729683, WFDC3, PRKACB, KRTAP9-8, GDF5, PAX4, CASP16P, GNAZ, FOXB2, IL22RA2, NLRP4, KRTAP10-8, FUT8-AS1, RAET1K, ZMIZ1, WDR37, PRLHR, GPR156, SLC4A1, KIRREL2, NPR1, PLIN5, KRTAP23-1,
NKX2-3, APEX2, TMEM72, TRIM10, CRB3, ISM2, P2RY4, FGF3, TDRG1, LOC339059, APOA1, KRTAP20-2, NEU3, CNGB1, S1PR1, NMBR, PDE7B, LYVE1, C4BPA, SYNPR, CFD, LYPD3, TARM1, HS3ST3A1, ALG10,
KCNG2, RASGRP4, THNSL1, SOS2, ZNF529, PITX3, GABPA, SLC23A3, CDSN, FERMT2, TMEM91, WT1-AS, LOC100289290, HTR1B, RTP5, SPATA31E1, MYCN, KL, LINC01588, ACBD4, DYNC2LI1, OR52R1, CALCRL, FLJ36848, MYADM,
ASB4, LIN28A, IFI35, TDRD5, NMRAL1, USP11, CORT, DHDH, MAMSTR, F9, PCDHB13, EEF1AKMT3, P2RY13, OR10H2, FCRL5, CYP4F11, SCP2D1-AS1, MST1R, NME4, B3GAT1-DT, KRTAP10-9, URAD, AGER, LGALS7, NOS1,
XPNPEP2, SLITRK6, MCM3, PLA2G4E, TXNDC15, CYP1B1-AS1, PCNX1, PERM1, IGFL3, GPR174, AURKB, GAS8-AS1, TRIM64EP, KRTAP6-1, KRTAP5-7, CHFR, THBD, TNFRSF13C, FAM180A, PPP1R3C, PTGER2, LCE1A, TBKBP1, MAT1A, CFAP65,
HTR3A, SP7, UCN2, TEX56P, LINC00671, CACFD1, PLPPR1, LRRC61, OR3A3, FXYD1, CACNG6, HAND1, PLAC4, KRTAP2-3, LMX1A, CACNA1H, TIGD1, IL4I1, GP9, OR8H2, WDR93, HEXA-AS1, FPR1, GNRH2, PLA2G15,
KRTAP10-6, CHRNG, TM9SF4, RYBP, OR6M1, LTBP4, TBL1X, FBXL19-AS1, BPIFB2, CLDN16, MTA2, ADARB2-AS1, RPL29P2, TEX15, GPR137B, LIME1, POLM, SOWAHD, VSIG2, NPY, RBMY1A1, RIPK4, IGF2BP1, KLF5, LINC02694,
N4BP2L1, CT55, TULP2, UPK2, PIP, CCT8L2, IGFBPL1, AQP2, SMCO3, ENHO, ZFPM1, TBXT, SRSF2, KRTAP17-1, NXF3, KLK9, LCE6A, GRID1, DPPA5, TRGV5, GNPDA1, CYP2W1, SPINK7, IFT22, CCDC14,
AQP4, DDX6, SCRT2, AOAH, SLC44A2, TCL1B, P2RY1, AMN, USP46-DT, INSYN2A, ZNF530, TMEM82, GABRG1, LHX8, TRHR, RIPPLY1, DMWD, PDGFC, STON2, GPR25, KCNH4, KRTAP10-12, SYPL2, LOC643085, ODAD1,
HNRNPH2, KLHL42, WFS1, H4C4, FERD3L, RNASEH2B, ZNF542P, MAP2K7, FAM3D, EOLA1-DT, EPB42, VCF1, B4GALT2, COX8C, ZNF275, RAB42, MAGEB16, OR2M3, CCL24, GPR150, CIMAP2, CYP2D6, GAD2, LCE1F, SLC5A12,
LOC728613, ARX, OR8B3, MED29, LOC338667, CPLX2, CIMAP1C, CLPS, NAA50, FLJ22184, LINC01278, UFSP1, TRPV6, ACP3, C9orf163, OR11H12, CARHSP1, ZNF174, NKAIN3, SPPL3, IRGC, SMR3A, HCAR3, ZNF449, SOAT2,
ADAM29, DPY19L2P4, NCKAP5L, KRTAP1-3, FAM163A, PLAAT2, CYP2B6, MEF2D, KRTAP12-3, CALHM3, SIGLEC7, FETUB, LORICRIN, GPBAR1, PROP1, SBK1, LOC644135, MAGEA12, CEBPA, DLX4, TMC4, OR2H1, BOLA1, IFT52, LOC100131360,
TMPRSS7, ALDH7A1, BIN1, IL33, ZNF614, DEFB121, SHPK, ABI3BP, LILRB5, KDELR3, CASP8, DYRK1B, LOC644762, CASZ1, ENTPD2, SMTNL2, CNGA1, IFNL2, DGKH, LOC389033, MRGPRD, SLC15A2, LBX2, SOBP, MYH14,
OR10C1, FBRSL1, LDHAL6A, ST8SIA3, DOCK7, XCR1, ANKRD30BP2, ALDH3B2, FOLR2, TMEM181, GPHA2, TRIM24, ZDHHC8, SPINT3, MOSMO, H3C12, TLR4, KRTAP5-10, OVOL3, TRIM69, GUCA2A, SSTR5, OR10G2, TMEM102, C1DP3,
TTC24, ANKDD1A, KRTAP12-4, GDF7, MLNR, GPAT2, SBK2, LOC100132249, STAM2, GABRA2, OR10H1, PRSS50, PEX11A, TASOR, ZNF225, KRT71, PES1, CDC42EP2, ANKRD33, FUT6, GPR142, CSF3R, LINC00608, LIX1L, FBXL14,
LGALS7B, WDTC1, SRI, MBD3L3, GALR3, XRCC3, TMEM254, CX3CR1, WDR53, SEL1L, LCE2D, KDELR1, AGBL2, PRICKLE4, ASB16, OCLM, GLIS2, PHGR1, EGLN1, LCE3A, FOXM1, SPRR2C, LENEP, IGSF10, TMEM278,
NNAT, SIRAL1, ZNF99, EEF1A1P32, PATE3, CSPG5, LINC00158, IRAK1BP1, CDK17, SKP2, PLIN4, CLDN14, TLX1NB, ADRA2C, F7, MAPK1, BEST4, SMAD7, SOX21, SERHL2, STYXL2, UPK3A, LRTOMT, NPY5R, GP1BB,
ZNF572, TMEM74B, OTOP2, LRRC30, ESR1, NCKAP1L, RPL27A, LPAR5, ZNF733P, PLEKHG6, OR5T3, FGFBP1, LOC399815, SMG1P2, KRT81, BCL2L10, ADAMTS7P3, CRACR2B, TPSG1, FCER1G, MRM1, HAAO, SLAMF9, OR1D2, FAM201A,
ETNPPL, GHRHR, PTPN22, OR11A1, LONRF2, GPR39, POLR2F, OR2B11, TRIM14, WFDC8, ASF1B, SMARCA2, GPR152, FAM201B, ATRN, ADCY5, GPR34, RAMP1, ANKRD33B, CYBRD1, GNAL, CFAP107, MAP1S, LOC79999, SLC35G4,
BARX1, NIFK, MAB21L3, UBE2DNL, LILRA3, TMEM68, IFNL3, GAPDHS, OR8J1, DCT, TFDP3, HPR, METTL26, INHBC, MIDEAS, FOXA3, NPAS3, GMIP, ALKBH8, HCST, FBLN1, NR5A2, ACVR2A, RPP38-DT, ZNF341,
C2orf81, TMEM175, SLC16A11, OR4D6, PDE1B, KRTAP5-1, DEFB118, SLC16A8, ASIC1, ALOX15B, ZNF571, ADORA2A, ARSD, ATF2, LOC100130987, IL27, C11orf71, PAPLN, NPAP1, C6orf118, TPO, CT47A11, USP17L25, EXOC3L1, PRR21,
LOC100128416, DUSP15, IYD, TFF1, IGFALS, PRRX2, GAST, ZNF814, C2orf66, COL6A3, TTLL3, ZNF665, IL9R, FAT3, ABCG8, PCDHGA7, SLC12A8, SLC2A9, MUC4, NANP, ERCC2, GPR119, NLGN4Y, IL1RAPL1, MIP,
SLC22A1, ANKRD13B, LRP6, TMEM168, ZNF474, LHFPL7, PKIA, CABP5, OR2A12, MAZ, TACR2, RPL36, MSLNL, FER, ZNF667, RGS9, UGT2A1, CUTA, DCST2, MAGEC2, DRD1, GPR88, MGC34800, QSER1, PI3,
PCDH11X, NOP56P2, OR10H5, LOC100294033, BTAF1, C11orf42, TOMM70, NUDT19, HMGA2, ITIH1, LINC00475, BTBD18, IZUMO1R, H2AC1, CRYBB3, CABP4, PABPC5, AGAP2-AS1, HMGB1P16, USP27X-DT, C16orf46, SYNE3, CALML5, TEX44, ZNF717,
ADNP, PEAR1, FUT5, TBX10, PRSS53, ANO3, GGT1, LPL, LOC100288929, CCNF, H2AJ, REEP6, TREX2, ADRA2B, SLC2A13, FFAR1, RBM45, TAS2R39, INTS7, HOXB9, DCDC1, CLDN23, ADIRF, PDE10A, FCGR3B,
WBP11P1, CDC50B, GJB3, VSIG4, CEACAM19, PRB3, C21orf58, LTB4R2, C1orf94, WDR17, SLC22A25, KMT2D, APOL5, NPNT, ATP8A1, MINPP1, LHFPL5, ADM2, PRKG1, PSMB11, FBRS, ROPN1, TERT, ZNF157, ESRP2,
PTF1A, WFDC10A, TIGD4, KRTAP4-3, HOXA11, KCTD4, BMPR1B, MAP1LC3C, CDCA7, BSND, TEDAR, ANKRD40CL, OBSCN-AS1, RELA, PIK3CG, ZFR2, CCPG1, CSMD3, DCAF8L1, PCDH11Y, SETMAR, DACT2, SLK, CAPNS2, HBBP1,
NLRC5, MEIS2, LY6G5C, WFDC5, LGI1, LOC100130264, DNAJC10, CDH4, WFDC10B, CYP7A1, LMO7DN, CCDC15, SEMA5A, IGF2BP3, ROBO2, ZNF195, TNFRSF18, SLC34A2, GLMP, SST, ADAR, VLDLR, TRABD, EPHA10, LINC00852,
STRIP2, C6orf15, PLTP, VESTAR, GYPC, UGT2B28, UNC5D, DARS2, RYR3, POTEKP, DPY19L2P3, ALPP, VWA5B2, SLC34A3, LINC00574, CLCNKB, ZNF831, OR7E91P, TMEM40, ZBTB22, CSF1R, DLX5, LCN6, TIPE3, ENTPD3,
TAAR5, SLC1A4, SMARCD1, CIMAP1A, ZACN, CKM, ZGLP1, CCDC88C, C3orf22, ZNF689, SLC25A45, UMPS, CCDC77, ZNHIT2, TP53, IQCF2, PPP1R1B, SLC7A11, PGAP2, SCARF1, INSL4, DEFB135, DPT, ISL1, ARPC3P3,
RPE, LOC391334, SLC2A10, NUCKS1, CCL22, LRPAP1, HACD4, NKX2-5, PHF13, FKBPL, FKBP6, CSH1, RPL29, PSG7, TAS1R1, TMEM45A, IREB2, EFCAB12, FAM157A, E2F5, HRH2, CBLC, NPPB, TREX1, KISS1,
MIB2, ZNF736, CFAP276, ARHGAP5, ZNF771, PRKACG, FBXO36, EPHA6, ERVV-1, LALBA, USP12, RTP2, VPS9D1, UPB1, HDAC7, EPHX3, ELOA3P, LRRC74BNL, EPHB1, LRRC7, OR6Q1, KHSRP, TTC36, TTTY14, SEZ6,
LPIN2, LOC644794, LOC284600, LOC100129291, HTR2C, FATE1, HCRT, CREB3L1, LINC00479, ORMDL3, NUSAP1, HNRNPCL1, ATXN7L2, LTBP2, WNT6, SOWAHA, PIANP, ART5, UBOX5, MOGAT3, MBOAT7, ZNF254, OXER1, RAB2B, ZNF626,
LRRC72, MON1B, IL6ST, ERN2, KRTAP3-2, CD177, ZNF580, CXADRP3, CEACAM16, AMBN, HTR7P1, LINC02897, ZNF295-AS1, RXFP3, MAP2, CEACAM7, SOX3, ZDHHC19, ZNF808, ACTL9, RHBDD3, TRAF3IP2-AS1, XIAP, EVA1B, CCL21,
LOC729409, VSIG10L, VCY, KRTAP13-1, DCHS1, IFITM5, SLC25A2, SFMBT2, SPEM1, KCNJ4, CASP14, PSENEN, DCLK3, SLC37A4, SLC1A2, CALCA, PMS2P2, CHST13, CSMD2, GIP, RHBDF2, UTF1, ACTRT2, PCDHGB2, LOC401127,
RNPC3, ZNRF2P1, CCDC71, VSX1, CAMKMT, AUNIP, TMEM80, SIGLEC6, CD300LD-AS1, DUOXA2, RPL37, ALKBH7, HCN3, APOC1, STARD7, DUSP8, CMBL, MARS2, CDK3, CDR1, FAM219A, DEFB123, MRPL3, TMEM150B, NDUFS5P2,
COCH, GARIN1A, INHBE, SLC9A7, NPY1R, PJA2, CBX5, ICAM3, NR0B2, INGX, ZNF431, SIVA1, NBR2, H2AC21, TMEM277P, GATA6, CMIP, GNG7, GPX4, ZNF214, FRAS1, FCHO1, C22orf15, TSPAN32, PLEKHF2,
NXF5, BATF2, JAM2, SLC60A2, GDF2, CENPS, KRTAP5-9, NXT2, ACSM3, LCE2A, SIPA1L1, ELANE, ADIPOR1, NDUFB2-AS1, ITGB4, MROH6, LTC4S, GPR176, WDR83OS, MIR137HG, TRIM71, FLJ20712, RXRG, COA4, RAPSN,
RPS27, OSTCP1, ZNF10, KRTAP4-1, YTHDF3, SLC30A1, B3GNT6, GNAQ, LINC01548, NICOL1, SPATA2L, KCNA5, ZZZ3, ACAD10, MESP2, LOC389199, TNFSF14, HDAC2, ADGRD2, KCNJ15, MUC12, RHOBTB3, MT1B, CYP4V2, FAM8A1,
GFRAL, CTRC, ELAPOR1, FOCAD, MT1A, IL18BP, SOX15, FGF21, SPRR1A, CEACAM20, FLJ43681, ANKRD34B, TAGAP, FBXL7, TBC1D10A, PRRG2, GGT3P, ZNF843, CMPK2, KRT32, GPX5, ZNF730, H1-1, C2CD4A, ZFP41,
GUCY1A1, MCOLN3, PCDHB3, DAW1, ANKRD65, ALDH6A1, SLC18A1, CD1B, CIB3, MNX1-AS1, FAM187B, PHLDA1, LOC100129852, LOC729603, ZNF517, WDR38, TLR1, NHERF1, MARK2, CLIC6, PTGES2-DT, PABPC3, GLI3, HAX1, PRM3,
LOC401357, ICOSLG, ZNF75A, FHL1, GMDS, LRIT2, SBF1P1, PRR11, LEFTY1, LOC100286895, STIMATE, NKX6-3, OR5H1, H2AB1, CNOT9, SERPINF2, LRRC3, CPA5, VAV1, PRICKLE3, PPP1R1A, UTP25, SBF2, SPEF1, ABCA1,
SMARCD3, C20orf141, SLC6A16, LOC442113, SLC35D1, MACROD2, GJA8, SLC10A7, NME3, FAM204A, NSG2, ZNF213, HOXC5, OR4F3, RSPH6A, ENDOG, TLCD4, PAM16, ZNF711, GPR15, LOC100128364, KCNAB1, TMEM207, SCGB2A2, SLC29A3,
USP25, NAIF1, LRRC41, PLXDC2, MUC2, CYP4F2, MMP7, CAPRIN1, FTO, SEMG1, BAAT, EHMT1, TAOK2, MDFI, MNX1, ERBB2, SLC6A3, TSC22D1, ZNF788P, LOC286359, S100Z, MIXL1, SLAMF1, LAMP5, B3GALT5-AS1,
CDH1, OTOF, CBY3, ZNF726, H2AC13, PSMG4, RIIAD1, ZNF575, GSX1, PIK3R6, FAM86DP, NSUN7, AR, FBXL21P, OR1J4, ZNF420, ZNF324, MYB, GGTLC2, TSPAN11, ARB2A, OLIG3, ALDH9A1, BTBD1, GREB1,
PPBP, BMS1P4, CELA2B, RANBP3L, GPR132, PRCC, GH2, PDCD4-AS1, RNF216P1, HTR4, FBXL8, DHX57, DORIP1, ZNF518B, TDRD9, FMO2, R3HDML, FBXO3, ZNF252P-AS1, USP29, ZCWPW2, SSTR3, MIR205HG, RPRML, SLC17A9,
DIAPH2, KCNJ1, POLR2J2, KIRREL1, MXD3, PPP4R4, NPW, GML, PRR19, GLUD2, H4C11, MED7, ZNF648, KRTAP21-2, TBC1D8B, OR52N2, RLIMP3, LOC392145, ASTN2, LIMD2, MYBPH, THBS1, PLAAT1, FPR2, DNAJC28,
VASH2, GASK1A, GPRASP1, PLPPR4, ZMYND15, PPP1R2B, CTRB2, BCL2L12, CEP83, NEUROG1, LKAAEAR1, HSPB9, ZNF41, GUCY1B1, ADGRA3, NEBL-AS1, GPRC5D, TTF2, TAB2, TADA1, DMRTA1, KLK14, ZBTB5, DHRS3, MIER2,
GPR75, DDX19A, MFRP, KRTAP21-1, TRAPPC6B, TICAM2, RPP25L, PDYN, ZNF746, SOX1, DOCK3, ARHGAP6, H2BC9, CTAGE11P, TSPAN10, ZNF205, CD36, GATA1, LINC00319, ERICH6, KRT38, COL1A1, TCP10L, BBOX1, KRTAP10-11,
SOCS6, KRTAP13-4, MID2, PTPRZ1, TAS2R9, GTPBP10, RXYLT1, ZNF155, PIH1D2, PLPPR5, LOXL3, LHB, MUC3A, OR4P4, NDST2, CADM2, TSSK3, CFAP90, LOC643387, GPRASP2, DNAH2, ANGEL2, ATP8B4, FGF6, DSC2,
SCAF1, FAM174B, KLF1, CR2, IMPG1, TMEM47, TXLNG, ITPR2, CLCN1, NKX2-6, VSTM2A, LINC01002, GPAM, FIBIN, CHRNB2, PGPEP1L, CLDN7, CCDC120, HS6ST2, GRAMD2B, LOC100128164, PLPP3, SLC24A4, KLHDC7A, GGNBP1,
FCER2, LEKR1, HSDL2-AS1, CYAT1, CD7, ASXL2, LOC284009, LRIT1, HSPB2, CRCT1, PNPLA8, TYROBP, CXADR, RPL26L1, MCCD1, KLHL11, H1-6, RNF187, PVT1, PLPPR3, HAR1A, C11orf65, SYTL5, PSTK, DCD,
LST1, EPCAM, PLAAT4, FRMD1, ST6GALNAC2, PPT1, E2F2, LOC284648, RPLP0, GMCL2, FAM86B3P, AKR1B10, F12, CD3E, IRF8, GZMM, SLC27A5, NUDT17, MPEG1, HPX-2, TNFSF13, CAPN5, GTF2H5, IGSF6, CYP11B1,
GABRB1, NIPAL2, PMEPA1, LINC01556, RABGEF1, COL26A1, CHST2, MUSK, TBX21, SLC27A1, PRR23B, SP3, ATP11C, BEX3, PPP1R16B, SPSB4, PCGF5, PHOX2A, NDC1, SFXN1, BMP8B, ZNF229, OSCAR, C9orf50, C11ORF48,
APOC2, TTYH1, HAPSTR1, OR4C15, PAX7, NHSL1, CFAP68, CDIPTOSP, FXYD4, AHNAK, SPATA31G1, OTOS, ETV3, BHLHA15, ZNF503, KLHL26, BEST2, MACC1, LRRC37A17P, TBL1Y, ADAMTSL4, ALDOA, MYADML, TMCO4, SETP10,
ROBO1, LOC393078, HYKK, ATP9A, NIPAL1, PGAP3, GSC2, NAA25, TAT, FAM174C, TMEM243, ATP5PDP3, RTN3, KRTAP1-4, KRT9, PPDPF, OR2AG2, ZFP69, KIF12, FGD2, GRIA2, ARHGEF26, GRHL3, PRRX1, SLITRK2,
R3HDM4, SPRR2G, KIRREL3, YWHAE, HOXB-AS3, HERC5, ELMOD2, INS, GJA9, FAM47C, MAS1L, FCF1, OSBPL11, PCDHB17P, ATP2B4, KLHL35
